Disease: Adult CLN1 disease
Species: Homo sapiens
Database: Orphanet rare diseases and associated genes
Identifier: ORPHA:699745
Parent terms: is a CLN1 disease

Associated genes (1):
- PPT1 (palmitoyl-protein thioesterase 1): disease-causing germline mutation(s), PMID:32412666 PMID:34733232 PMID:7637805
